GO term: methylation-dependent protein binding
Species: Macaca mulatta
Database: Gene Ontology annotations
Description: Binding to a protein upon methylation of the target protein.
Identifier: GO:0140034
Parent terms: is a modification-dependent protein binding
Aspect: molecular function
Evidence codes: IEA electronic annotation

Genes annotated directly (3):
- SGF29 (SAGA complex associated factor 29): enables, IEA
- PHF20L1 (PHD finger protein 20 like 1): enables, IEA
- L3MBTL3 (L3MBTL histone methyl-lysine binding protein 3): enables, IEA
